ZNF181 (zinc finger protein 181)
Homo sapiens, DoRothEA, low-confidence levels D and E

Confidence scale: A (highest, curated) to E (lowest, predicted from motifs or co-expression)

Confidence E, positive mode of regulation (165):
GIN1, RBM48, RPAP2, TIMM21, MRPL50, ZNF202, ZNF879, C22orf39, ZNF41, MED17, UBE3B, ZNF585A, THAP9, ZNF302, AASDHPPT, SENP8, PYGO1, TRIM23, ZNF585B, ZNF701, ZFP14, DCAF17, ZNF32, ZNF527, ZSCAN30,
RIC8B, PURA, RAD17, ZNF420, TIGD7, KMT5B, GAS2, CASP8AP2, ZNF549, VEZF1, LIPT1, ZFP3, ZNF471, NEK9, SUPT20H, ZNF260, PCID2, ZNF14, ZNF594, ZNF470, KBTBD7, ZNF37A, TRIP11, CIBAR1, CCDC121,
KCTD6, ZFP37, RCHY1, ZNF510, THUMPD1, PCM1, KRCC1, HP1BP3, ZNF480, ZBTB26, THAP1, TASOR, GKAP1, ZNF658, METTL18, ZNF253, NUP42, HEMK2, PCNX4, TSLIG2, PCMTD1, C2orf42, ZNF582, ZNF112, ZNF623,
ZFP82, NCOA5, ZNF347, ZNF616, ZSCAN32, TCEANC, ZNF230, ZNF354C, ZNF225, BBS10, MTRES1, DNAJC19, ANKRD46, ZNF691, IGIP, ZBED8L, COX11, ZNF222, KLHDC1, ZNF583, ZNF382, WDCP, ZNF140, ZNF285, DNAJC27,
COA5, MTNAP1, ZNF175, ZSCAN21, UQCC1, BMI1, TAF5, BKGD, PCMTD2, METTL4, ZNF570, RNF14, ZNF613, KRIT1, ZNF684, TBCK, OSGEPL1, MTERF1, ZNF322, PTGR3, ZNF569, ZNF615, INTS8, ZNF502, MSL2,
ETFBKMT, JADE2, TUBD1, MPHOSPH8, CLK4, ZSCAN26, ZNF614, TOGARAM1, ZNF354A, ZNF84, DIS3L, ZNF24, TARS3, ZNF547, TRMT1L, ZNF132, ZNF189, CGGBP1, MIS12, ZNF180, ZFP2, ZSCAN29, ANKRD49, C18orf32, SYNJ2BP,
THAP5, SUGT1, ZNF776, FAM193A, ARL14EP, PGBD2, ZNF214, CGRRF1, GOPC, HELQ, FAN1, BTRC, MTO1, UTP14C, NKAPD1
